negative regulation of DNA metabolic process
Canis lupus familiaris, Gene Ontology annotations

Any process that stops, prevents, or reduces the frequency, rate or extent of the chemical reactions and pathways involving DNA.

Identifier: GO:0051053
Synonyms: down regulation of DNA metabolic process; down-regulation of DNA metabolic process; downregulation of DNA metabolic process; negative regulation of DNA metabolism
Parent terms: is a negative regulation of macromolecule metabolic process; is a negative regulation of nucleobase-containing compound metabolic process; is a regulation of DNA metabolic process
Regulates: negatively regulates DNA metabolic process
Child terms with annotated genes: negative regulation of DNA replication (14); negative regulation of telomere maintenance (17); negative regulation of DNA repair (29); negative regulation of DNA recombination (36); negative regulation of mitochondrial DNA metabolic process (1); negative regulation of DNA catabolic process (1); negative regulation of t-circle formation (3); negative regulation of DNA biosynthetic process (13)
Aspect: biological process
Evidence codes: IEA electronic annotation

Genes annotated directly (2):
- PARP3 (poly(ADP-ribose) polymerase family member 3): involved in, IEA
- LIG3 (DNA ligase 3): involved in, IEA

Further genes annotated to more specific terms (75):
- EXOSC10 (exosome component 10)
- POLQ (DNA polymerase theta)
- A0A8I3PMJ3
- NAT10 (N-acetyltransferase 10)
- MSH6 (mutS homolog 6)
- ABL1 (ABL proto-oncogene 1, non-receptor tyrosine kinase)
- XRCC1 (X-ray repair cross complementing 1)
- H1-4 (H1.4 linker histone, cluster member)
- GMNN (geminin DNA replication inhibitor)
- MAD2L2 (mitotic arrest deficient 2 like 2)
- GNL3L (G protein nucleolar 3 like)
- H1-3 (H1.3 linker histone, cluster member)
- TWIST1 (twist family bHLH transcription factor 1)
- H1-0 (H1.0 linker histone)
- RNF169 (ring finger protein 169)
- MAGEF1 (MAGE family member F1)
- H1-5 (H1.5 linker histone, cluster member)
- MSH2 (mutS homolog 2)
- FBXO5 (F-box protein 5)
- ACD (ACD shelterin complex subunit and telomerase recruitment factor)
- PLK1 (polo like kinase 1)
- ATR (ATR serine/threonine kinase)
- MSH3 (mutS homolog 3)
- GTPBP4 (GTP binding protein 4)
- PIF1 (PIF1 5'-to-3' DNA helicase)
- GMNC (geminin coiled-coil domain containing)
- TERF2 (telomeric repeat binding factor 2)
- SHLD1 (shieldin complex subunit 1)
- RMI2 (RecQ mediated genome instability 2)
- UBQLN4 (ubiquilin 4)
- OTUB1 (OTU deubiquitinase, ubiquitin aldehyde binding 1)
- SENP3 (SUMO specific peptidase 3)
- FIGNL1 (fidgetin like 1)
- WAPL (WAPL cohesin release factor)
- SLX4 (SLX4 structure-specific endonuclease subunit)
- OTUB2 (OTU deubiquitinase, ubiquitin aldehyde binding 2)
- TIPIN (TIMELESS interacting protein)
- DFFA (DNA fragmentation factor subunit alpha)
- RIF1 (replication timing regulatory factor 1)
- A0A8I3PNY9
- PARPBP (PARP1 binding protein)
- DYNLL1 (dynein light chain LC8-type 1)
- TERF2IP (TERF2 interacting protein)
- ERCC4 (ERCC excision repair 4, endonuclease catalytic subunit)
- TP53BP1 (tumor protein p53 binding protein 1)
- RTEL1 (regulator of telomere elongation helicase 1)
- RPS3 (ribosomal protein S3)
- A0A8I3NNQ0
- FBH1 (F-box DNA helicase 1)
- DACH1 (dachshund family transcription factor 1)
- TNKS2 (tankyrase 2)
- SMCHD1 (structural maintenance of chromosomes flexible hinge domain containing 1)
- ENPP7 (ectonucleotide pyrophosphatase/phosphodiesterase 7)
- CGAS (cyclic GMP-AMP synthase)
- STN1 (STN1 subunit of CST complex)
- RAD50 (RAD50 double strand break repair protein)
- BLM (BLM RecQ like helicase)
- TINF2 (TERF1 interacting nuclear factor 2)
- ANKRD1 (ankyrin repeat domain 1)
- TERF1 (telomeric repeat binding factor 1)
- RADX (RPA1 related single stranded DNA binding protein, X-linked)
- XRCC5 (X-ray repair cross complementing 5)
- MCIDAS (multiciliate differentiation and DNA synthesis associated cell cycle protein)
- TEN1 (TEN1 subunit of CST complex)
- ATM (ATM serine/threonine kinase)
- FIRRM (FIGNL1 interacting regulator of recombination and mitosis)
- NIBAN2 (niban apoptosis regulator 2)
- HELB (DNA helicase B)
- KLHL15 (kelch like family member 15)
- RAD17 (RAD17 checkpoint clamp loader component)
- CYREN (cell cycle regulator of NHEJ)
- AUNIP (aurora kinase A and ninein interacting protein)
- FANCB (FA complementation group B)
- TIMELESS (timeless circadian regulator)
- MRE11 (MRE11 homolog, double strand break repair nuclease)
